Gene set: DESIPRAMINE
Species: Homo sapiens
Database: Harmonizome dataset DGIdb Drug Targets 2026
Description: A dibenzoazepine consisting of 10,11-dihydro-5H-dibenzo[b,f]azepine substituted on nitrogen with a 3-(methylamino)propyl group. (Chemical Entities of Biological Interest Ontology, CHEBI_47781)
Link: https://dgidb.org/results?searchType=drug&searchTerms=DESIPRAMINE
Set type: drug
Association: protein-drug associations by data aggregation and curation
Measurement: association by data aggregation

Genes (15):
MC1R, SLC29A4, SLC6A2, ARSA, CYP2D6, SLC6A4, BDNF, ADRB1, CHRM2, THPO, ADRB2, CHRM1, HRH1, CYP3A4, CYP1A2
